# negative regulation of cell proliferation in dorsal spinal cord

Organism: Gallus gallus
Source: Gene Ontology annotations
Aspect: biological process
Evidence codes: IMP mutant phenotype

Any process that stops, prevents or reduces the frequency, rate or extent of cell proliferation in dorsal spinal cord.

Genes annotated directly (1):
- SMAD6 (SMAD family member 6): involved in, IMP PMID:21730158

Identifier: GO:1902832
Synonyms: down regulation of cell proliferation in dorsal spinal cord; down-regulation of cell proliferation in dorsal spinal cord; downregulation of cell proliferation in dorsal spinal cord
Parent terms: is a regulation of cell proliferation in dorsal spinal cord; is a negative regulation of neural precursor cell proliferation
Regulates: negatively regulates cell proliferation in dorsal spinal cord
